Set: hsa-miR-3177-3p
Species: Homo sapiens
Database: Enrichr library TargetScan microRNA 2017
Set type: predicted targets of a microRNA
Resource: http://www.targetscan.org/

Genes (712):
GYG2 TRDMT1 ZNF777 TMUB1 STAC2 EEIG1 CYP46A1 CBX5 TOP2B SUGP1 MXD4 GLYCTK ASPH CALN1 CPT1B NPTX1 MGAT5B LIN54 SIVA1 CHIT1 CDIP1 FOXL2 PFKFB3 PACS2 FXYD6
GTF2H5 CCRL2 KMT5A LBX1 FOXP3 ADM NAGA GRIK3 EVC SLC7A1 CCNF POTEH ARPP21 ZNF280D TMED7 LRRC15 KAZN B3GNT6 LSM4 TTLL10 SUMO3 ADAM11 PPP6R1 PPIL2 CLEC11A
CELF3 TEN1 IRAK4 HTATIP2 SLC35B4 TPPP KIAA1614 NELL1 INSL6 ENDOV SDK1 WDR20 CAPN14 TM9SF4 POTEG LSS RPS19BP1 HOXC9 STRIP1 MECR PARP9 SNX20 MBD3 CHMP7 CHMP1A
INTS7 DPYSL5 BRD1 TRAPPC6B CFAP410 TSPAN3 JUP SLC1A4 HDAC4 ARNT2 TRABD DLGAP3 EDN3 DBN1 GNAZ PTP4A3 PACS1 MAGIX ARHGAP40 MAP4 ATP9A SGSM2 SPSB4 PPP1CA PARM1
EIF4H PAG1 PALM2AKAP2 CENPV MOB2 S100B FBLIM1 TMEM134 LMF1 FGFR4 PPFIA2 PPP1R26 GPR180 TMEM63C CAPN1 HLA-DRB1 SP2 RCAN1 ABHD17B TANC2 ABLIM1 TP53TG3B RAB22A HSPA4L OGFOD3
LZTR1 SESN2 SLX4 UBE2QL1 C11orf21 PTPRB LYN BTG2 DDX54 CTXN1 PIK3CD ENTPD6 UBE3C LILRA6 JAM3 PNPO SSTR5 AGAP1 N4BP3 KIF1A FMNL3 C2CD4C CYTH2 MIR646HG RAI1
CRYBA4 ZC3H18 NAA60 MYO3B GM2A TRMT9B NMT1 SARM1 DPYSL4 RFX1 KCTD10 MGRN1 ULK2 GAS7 GNL3L LYNX1 TTPAL PLXNA3 CHST6 EPB41L5 CHD7 CDH4 LETMD1 RELB REPS2
SSH3 ZNF704 ACAN DCXR GLIS1 CNP ZNF229 NOTCH1 KAAG1 BGN CYB561D1 NXN ZFP41 STK10 HEMK1 NPTX2 ANAPC2 PLIN5 PIP5KL1 C19orf25 FOXO3 TP53TG3 CXXC5 ATP2A2 ACTN1
RAVER1 SLC34A2 HEMK2 SENP3 CBFA2T2 QKI CCDC92 FRMD1 DDHD1 SERPINB9 VCAN CAMK2B ARID5B AP5S1 TOR1B NISCH TMEM222 MFAP3L STK11 ABCD4 AGRN LETM1 CYP11B1 PLXNA4 E2F3
THNSL2 TBC1D13 RREB1 GTPBP6 EXOC7 BLCAP TNRC18 SACK1H HMBOX1 CENPP NCALD WSB2 LPAR5 PITX1 RAB34 C10orf55 GALNT10 CCNL2 MTR PRMT8 SCP2 SHOX ITPRIP CACNA1C KLRG1
MTPAP CASC3 CRHR1 LINC02872 C1QTNF8 TANGO6 ABHD8 LEP FAAP20 ZNF714 HMGXB4 SLC39A3 ZDHHC5 UCK2 DOC2A RHBDD2 KALRN WIPI2 PRKAR1B ARHGAP39 CSTF1 PGP CDCP1 B4GALT3 PCSK1N
ZBTB47 TRAK2 CSNK1D CASKIN1 RELT FAM107A SBNO1 NFATC1 PBX1 CACNG4 FECH ARGFX USP7 SLC6A3 CEBPA ZIC2 B3GALT1 ACSF3 DCANP1 MYRF BRSK1 BRK1 BRD4 THBS1 DCTN5
RNF114 SOCS1 PTPN18 GNA12 MASP1 HAS3 TTBK1 GIGYF1 CAMK2N2 UPF3A LEFTY2 C3orf70 TSPAN11 ST8SIA1 LPCAT1 H2BC21 ZNF510 RTN4RL1 SGPL1 SLC17A7 POLL ARFRP1 SNRK RNF213 ASCC2
RNPS1 SLC20A2 ADRA1D LMTK2 RNF216 SEC14L2 ATP1B3 ACHE RSPO4 PPARA SERPINB6 STK24 LAS1L KIAA0513 TTYH3 TBC1D25 GBGT1 ZNF106 ADM2 MGA CXCR5 FBXO44 TMEM132D STK16 SPG21
LRCH1 TPX2 DNAJB8 DPF3 GNG7 NUTM2D TRIM66 GATAD2B TMEM105 INO80D PIEZO2 IGF2 DHX34 HOXB6 FBXW2 SYNGR1 UBFD1 ARHGAP4 LY6S-AS1 PYCR3 ANKH ELOVL6 FEZF1 SOD3 CUL3
KDM5B MAPKAP1 PARVA POLI SRGAP1 FAM168B LMTK1 CBX7 C16orf90 AHCYL2 SLC7A8 TMPRSS2 SBK1 GPR161 NPTXR MLXIP SPPL2B FHDC1 CLN6 COL18A1 OTP PAFAH1B2 PLEKHF1 ZNF701 SLC25A25
ARK2C PAQR4 CALU MR1 OLIG2 TENM1 ING5 AP2A2 CCL19 EPPK1 LARP1 RTL6 MAPK1 FYTTD1 MAPKAPK2 IFITM10 ZFYVE1 VPS4A NEU4 SEC14L1 PDK3 SHPK ATP6V0A1 TMEM61 ANO9
LZTS1 CXCL16 MUC20 ZC3H4 RDH13 MAFK GPT2 UBR3 UBE2I MTHFR EPHB3 SLC66A2 ETV5 NFS1 ZNF282 YWHAH-AS1 TEX261 HOXC6 TTC39A ZFTA SLC4A1 PDK2 TMEM201 KDM5C FUT4
CACNA1B SLC7A11 CRTC1 FAM78A RAB40C TCF12 ZNF554 RGS11 CD7 ANKRD44 RUSC1-AS1 TADA2B PEX11G FHIP2B PPP2R2C ANTXR1 SNX8 ATP6V0B PNMA8B AFDN ITGB1 ADAMTS2 CEP68 SNX22 KIF13A
SLC23A1 OPRL1 HPS4 HES2 CAPZB CMTM6 CSNK1G1 ST3GAL1 GFAP C19orf44 CYP26B1 TSHZ2 PRKCA ATP6V1B2 PRDM12 NCKAP5L HNF1B GLG1 H6PD PRDM15 SCN4B MTHFSD CAMK1G LFNG ALDH1A2
TMEM117 TMEM184A TTC3 HLA-DRB4 FOXK2 CST9 CSNK1G2 CCDC191 BCL9L TNRC6B IQCE IFFO1 SLC12A9 INO80 MICAL3 TNFRSF10C MRGBP MFHAS1 MTMR3 CDK10 COLGALT1 SLC10A7 NUDT18 PTPRE COX19
GPR153 PGAP4 ZNF317 ZBTB42 FAM53B POLR3A RAB15 YTHDF3 TMEM248 RAPGEF1 PRRC2B XPO5 CEP104 TRARG1 COL5A1 KIAA0319 C1orf159 ADCY9 IRF4 VAMP1 FGFR2 CHRNA4 TCF20 KCNJ5-AS1 CDV3
UBE2J2 ECE2 LRP8 NTRK3 AGPAT3 RAB3C EYA4 TPCN2 ALDH7A1 KIF13B NAV2 PPARGC1B GDA CLEC4M ZXDC SHANK3 POLD3 ARMC8 NHLRC4 SAP30BP KCNK10 DLG3 TRAPPC9 SMOC1 LINC01465
EDN2 PDAP1 KIAA0930 CYBC1 SH3TC2 ZPBP2 GYS1 ASTN1 CFAP263 RBFA ATAD3C TMEM135 UBE2L3 GPR158 SYN1 MCF2L NEURL1B KCTD2 DDN TET3 TMEM170B HPCAL1 TRPV1 FIGN POTEM
PDPK1 PHACTR2 PLA2G3 RAB11FIP4 CCNP ADAM7 KDM2A COLGALT2 GATAD1 DMAC2 MMP2 SH3BP2 CELSR2 HOXC13 TBX3 EXOC3L4 AFAP1 ZNF174 SERTM1 CD6 LINC02693 LHX1 IL21R NR4A1 PRKCG
BAIAP2 LMO3 LAD1 SGSM1 TTLL3 SLC48A1 NR2E1 CDC42BPA IL4R HYAL3 CEP85 MOCS1 MXD3 PODN SIRT5 RPL27A FLNA INPP5D HNRNPH1 ESRP1 ORAI2 TMEM184B CD300E HOXA3 EIF3B
KANK4 B4GALT1 SMDT1 AMOTL1 NF2 RAB3B GATAD2A IFNAR1 WWC2 CABP7 GPAM SAPCD2 UBOX5 CARD14 LGALS9 SLC38A10 BAD METRNL EYA1 STIMATE TSNARE1 CHERP DBH TEF TMEM127
CLN8 ARPC4-TTLL3 HDLBP BRF1 AKAP6 IKBKG RALBP1 PAXIP1 KCNAB2 SREBF1 MAP3K3 ANKLE2 PALM DOK7 HS1BP3 CDK16 SLC29A3 KIFC3 SLC6A19 PLXND1 FIGNL2 EIF1AD ATP11A PHC2 ZC3H11D
VPS9D1 SFXN2 ANKRD33B LDLRAD4 KCNJ2 TRAF3 DHX8 IL6R COL4A4 DENND11 ZNF319 FOXK1
